# abnormal vital capacity

Organism: Mus musculus
Source: Mouse Genome Informatics, Mammalian Phenotype annotations of single-gene genotypes

anomaly in the amount of air that is exhaled by a maximal expiration following a maximal inspiration

Genes whose perturbation gives this phenotype (5):
- Adamts7 (ADAM metallopeptidase with thrombospondin type 1 motif 7): Adamts7<tm1a(KOMP)Wtsi>/Adamts7<tm1a(KOMP)Wtsi> PMID:25712208
- Cftr (CF transmembrane conductance regulator): Cftr<tm1Unc>/Cftr<tm1Unc> PMID:9399953
- Ednra (endothelin receptor type A): Ednra<m1Mhda>/Ednra<+> PMID:27671791; Ednra<m1Mhda>/Ednra<m1Mhda> PMID:27671791
- Hmox2 (heme oxygenase 2): Hmox2<tm1Poss>/Hmox2<tm1Poss> PMID:15219859
- Pald1 (phosphatase domain containing, paladin 1): Pald1<tm1Vlcg>/Pald1<tm1Vlcg> PMID:29133847

Identifier: MP:0002309
Parent terms: is a abnormal lung volume
